D-mannose degradation
Saccharomyces cerevisiae, YeastCyc, ConsensusPathDB

Genes (1):
- PMI40 (mannose-6-phosphate isomerase PMI40)
